Organism: Homo sapiens
Source: Enrichr library GO Biological Process 2026
Set type: genes annotated to a Gene Ontology biological process
Resource: http://www.geneontology.org/

Genes (17):
MARS1 DPEP1 MPST BPHL SMS MSRA MMUT ADI1 MTHFR MTRR TXN2 TST CBS NOX4 FMO1 CPS1 MTR

Gene set: Sulfur Amino Acid Metabolic Process (GO:0000096)
